TG(22:2(13Z,16Z)/20:3(5Z,8Z,11Z)/18:4(6Z,9Z,12Z,15Z))
Homo sapiens, Harmonizome dataset HMDB Metabolites of Enzymes

Link: http://www.hmdb.ca/metabolites/HMDB54465
Set type: metabolite
Association: protein-metabolite associations by manual literature curation
Measurement: association by literature curation

Genes (34):
APOA1, APOA4, APOA5, APOB, APOC3, APOE, CD36, CEL, CES1, CETP, CPT1A, CPT1B, CPT2, DGAT1, DGAT2, LIPA, LIPC, LIPE, LIPF, LIPG, LPL, MGLL, MOGAT1, MOGAT2, MOGAT3,
MTTP, P4HB, PLB1, PNLIP, PNLIPRP1, PNLIPRP2, PNPLA3, PNPLA4, SLC27A1
